Organism: Mus musculus
Source: Gene Ontology annotations
Aspect: biological process
Evidence codes: IBA biological aspect of ancestor; IDA direct assay; IEA electronic annotation; IMP mutant phenotype; ISO sequence orthology; ISS sequence or structural similarity

Genes annotated directly (7):
- Mboat1 (membrane bound O-acyltransferase domain containing 1): involved in, IMP PMID:18287005
- Lpgat1 (lysophosphatidylglycerol acyltransferase 1): involved in, IDA PMID:35131264
- Lpcat4 (lysophosphatidylcholine acyltransferase 4): involved in, ISS; IEA; ISO
- Pla2g2f (phospholipase A2, group IIF): involved in, IDA PMID:11877435; IEA; ISO
- Pla2g4c (phospholipase A2, group IVC (cytosolic, calcium-independent)): involved in, ISS; IEA; ISO
- Lpcat3 (lysophosphatidylcholine acyltransferase 3): involved in, IMP PMID:18287005; IMP PMID:25898003; ISS; IBA; 2 more
- Mboat2 (membrane bound O-acyltransferase domain containing 2): involved in, IMP PMID:18287005; ISS; IBA; IEA; 1 more

GO term: phosphatidylethanolamine acyl-chain remodeling
Remodeling the acyl chains of phosphatidylethanolamine, through sequential deacylation and re-acylation reactions, to generate phosphatidylethanolamine containing different types of fatty acid acyl chains.
Identifier: GO:0036152
Synonyms: phosphatidylethanolamine acyl-chain remodelling
Parent terms: is a phosphatidylcholine metabolic process
